MRPL2
Homo sapiens, Enrichr library huMAP

Set type: proteins that physically interact with the named protein or belong to its complex
Resource: http://proteincomplexes.org/

Genes (22):
- MRPL10 (mitochondrial ribosomal protein L10)
- MRPL12 (mitochondrial ribosomal protein L12)
- MRPL13 (mitochondrial ribosomal protein L13)
- MRPL19 (mitochondrial ribosomal protein L19)
- MRPL21 (mitochondrial ribosomal protein L21)
- MRPL22 (mitochondrial ribosomal protein L22)
- MRPL28 (mitochondrial ribosomal protein L28)
- MRPL3 (mitochondrial ribosomal protein L3)
- MRPL30 (mitochondrial ribosomal protein L30)
- MRPL32 (mitochondrial ribosomal protein L32)
- MRPL34 (mitochondrial ribosomal protein L34)
- MRPL38 (mitochondrial ribosomal protein L38)
- MRPL4 (mitochondrial ribosomal protein L4)
- MRPL43 (mitochondrial ribosomal protein L43)
- MRPL47 (mitochondrial ribosomal protein L47)
- MRPL48 (mitochondrial ribosomal protein L48)
- MRPL50 (mitochondrial ribosomal protein L50)
- MRPL53 (mitochondrial ribosomal protein L53)
- MRPL54 (mitochondrial ribosomal protein L54)
- MRPL58 (mitochondrial ribosomal protein L58)
- MRPL9 (mitochondrial ribosomal protein L9)
- MTERF3 (mitochondrial transcription termination factor 3)
